# Chanarin-Dorfman syndrome

Organism: Saccharomyces cerevisiae S288C
Source: Alliance of Genome Resources disease annotations
Evidence codes: IEA electronic annotation; ISS sequence or structural similarity

A lipid storage disease that is characterized by accumulation of triglycerides in the cytoplasm of leukocytes, muscle, liver, fibroblasts, and other tissues.

Associated genes (3):
- CLD1 (carboxylic ester hydrolase): implicated via orthology, IEA based on ABHD5 (Hsa), Abhd5 (Mmu), abhd-5.2 (Cel), lid-1 (Cel)
- ICT1 (lysophosphatidic acid acyltransferase ICT1): implicated via orthology, IEA based on ABHD5 (Hsa), Abhd5 (Mmu), abhd-5.2 (Cel), lid-1 (Cel) | implicated, ISS based on ABHD5 (Hsa) PMID:18606822
- ECM18 (alpha/beta hydrolase family protein): implicated via orthology, IEA based on ABHD5 (Hsa), Abhd5 (Mmu), abhd-5.2 (Cel), lid-1 (Cel)

Identifier: DOID:0050729
Synonyms: ABHD5-RELATED CONDITION; CDS; Chanarin-Dorfman disease; DCS; ichthyosiform erythroderma with leukocyte vacuolation; ichthyotic neutral lipid storage disease
Parent terms: is a autosomal recessive congenital ichthyosis; is a muscular disease; is a lipid storage disease
